Set: Human papillomavirus 138 transforming protein (gene: E6)
Species: Homo sapiens
Database: Enrichr library Virus-Host PPI P-HIPSTer 2020
Set type: human proteins that interact, or are predicted to interact, with a virus or viral protein
Resource: http://phipster.org/

Genes (16):
BAG3 BRCA1 GRB2 RB1 RBL1 RBL2 SFN SRC STAT1 STAT3 YWHAB YWHAE YWHAG YWHAH YWHAQ YWHAZ
